# Cort, Pituitary

Organism: Mus musculus
Source: singleCellBase
Tissue: Pituitary

Markers, PMID 32193873 (3):
- Pax7 (paired box 7)
- Pome
- Tbx19 (T-box 19)

Papers: Single-cell transcriptomic analysis of adult mouse pituitary reveals sexual dimorphism and physiologic demand-induced cellular plasticity
